Organism: Homo sapiens
Source: miEAA, GO Annotations indirect mature

microRNAs (135):
- hsa-miR-7162-3p
- hsa-miR-4650-3p
- hsa-miR-6504-3p
- hsa-miR-188-5p
- hsa-miR-939-3p
- hsa-miR-548az-3p
- hsa-miR-4755-3p
- hsa-miR-656-3p
- hsa-miR-7109-3p
- hsa-miR-6805-3p
- hsa-miR-29b-3p
- hsa-miR-548m
- hsa-miR-374b-5p
- hsa-miR-6783-3p
- hsa-miR-548ar-3p
- hsa-miR-1267
- hsa-miR-4719
- hsa-miR-513a-5p
- hsa-miR-3148
- hsa-miR-3978
- hsa-miR-4307
- hsa-miR-33b-5p
- hsa-miR-548aj-3p
- hsa-miR-1202
- hsa-miR-605-5p
- hsa-miR-3922-3p
- hsa-miR-548ah-3p
- hsa-miR-6761-5p
- hsa-miR-7850-5p
- hsa-miR-33a-5p
- hsa-miR-5582-3p
- hsa-miR-3714
- hsa-miR-1914-3p
- hsa-miR-744-3p
- hsa-miR-5691
- hsa-miR-548f-3p
- hsa-miR-302c-5p
- hsa-miR-615-3p
- hsa-miR-376a-2-5p
- hsa-miR-6730-5p
- hsa-miR-936
- hsa-miR-548aq-3p
- hsa-miR-4324
- hsa-miR-7151-3p
- hsa-miR-548am-3p
- hsa-miR-1343-3p
- hsa-miR-320a-3p
- hsa-miR-5194
- hsa-miR-4294
- hsa-miR-4743-5p
- hsa-miR-5681a
- hsa-miR-6501-5p
- hsa-miR-548a-3p
- hsa-miR-552-5p
- hsa-miR-3663-3p
- hsa-miR-6792-5p
- hsa-miR-190a-3p
- hsa-miR-3194-3p
- hsa-miR-5582-5p
- hsa-miR-33a-3p
- hsa-miR-1-3p
- hsa-miR-379-5p
- hsa-miR-548ae-3p
- hsa-miR-374a-5p
- hsa-miR-6852-5p
- hsa-miR-23b-3p
- hsa-miR-4733-5p
- hsa-miR-3910
- hsa-miR-193b-3p
- hsa-miR-5003-3p
- hsa-miR-8055
- hsa-miR-3190-5p
- hsa-miR-425-5p
- hsa-miR-6738-5p
- hsa-miR-655-5p
- hsa-miR-484
- hsa-miR-6866-3p
- hsa-miR-6814-5p
- hsa-miR-376a-3p
- hsa-miR-1972
- hsa-miR-124-3p
- hsa-miR-6086
- hsa-miR-3176
- hsa-miR-3936
- hsa-miR-4503
- hsa-miR-3117-5p
- hsa-miR-4451
- hsa-miR-376a-5p
- hsa-miR-3681-3p
- hsa-miR-6864-3p
- hsa-miR-5011-5p
- hsa-miR-5002-5p
- hsa-miR-3942-3p
- hsa-miR-6124
- hsa-miR-8060
- hsa-miR-129-5p
- hsa-miR-29c-3p
- hsa-miR-431-5p
- hsa-miR-3672
- hsa-miR-548x-3p
- hsa-miR-4423-5p
- hsa-miR-5100
- hsa-miR-29a-3p
- hsa-miR-548j-3p
- hsa-miR-27a-3p
- hsa-miR-216a-3p
- hsa-miR-128-3p
- hsa-miR-30d-3p
- hsa-miR-30e-3p
- hsa-miR-890
- hsa-miR-6074
- hsa-miR-6815-3p
- hsa-miR-3972
- hsa-miR-7154-5p
- hsa-miR-377-5p
- hsa-miR-563
- hsa-miR-488-3p
- hsa-miR-924
- hsa-miR-506-3p
- hsa-miR-892c-5p
- hsa-miR-380-5p
- hsa-miR-576-5p
- hsa-miR-6742-3p
- hsa-miR-4726-3p
- hsa-miR-4438
- hsa-miR-3529-5p
- hsa-miR-5006-5p
- hsa-miR-30a-3p
- hsa-miR-367-5p
- hsa-miR-548e-3p
- hsa-miR-302a-5p
- hsa-miR-3680-3p
- hsa-miR-506-5p
- hsa-miR-27b-3p
- hsa-miR-222-3p

microRNA set: succinate transmembrane transporter activity (GO:0015141)
